hypotonia-cystinuria syndrome
Rattus norvegicus, Alliance of Genome Resources disease annotations

A syndrome that has material basis in homozygous deletion on chromosome 2p21 that disrupts the SLC3A1 and PREPL genes. The deletion ranges in size from 23.8 to 75.5 kb. Itis characterized_by neonatal and infantile hypotonia and failure to thrive, cystinuria type 1 and nephrolithiasis, growth retardation due to growth hormone deficiency, and minor facial dysmorphism.

Identifier: DOID:0060858
Synonyms: cystinuria with mitochondrial disease
Parent terms: is a chromosomal deletion syndrome; is a intellectual disability; is a mitochondrial metabolism disease; is a Muscle Hypotonia; is a Craniofacial Abnormalities; is a cystinuria
Evidence codes: IEA electronic annotation

Associated genes (1):
- Camkmt (calmodulin-lysine N-methyltransferase): implicated via orthology, IEA based on Camkmt (Mmu)
